decreased circulating tumor necrosis factor level
Rattus norvegicus, Rat Genome Database, Mammalian Phenotype annotations

reduction in the amount in the blood of a serum glycoprotein produced by activated macrophages and NK cells and involved in initiating local inflammatory responses, particularly by its action on the endothelium of local blood vessels; its actions result in increased vascular permeability and induction of expression of adhesion molecules on the endothelium

Identifier: MP:0008554
Synonyms: decreased circulating cachectin level; decreased circulating TNF level; decreased circulating TNFA level; decreased circulating tumor necrosis factor alpha level; decreased circulating tumour necrosis factor alpha level; decreased circulating tumour necrosis factor level
Parent terms: is a abnormal circulating tumor necrosis factor level; is a decreased circulating cytokine level

Genes whose perturbation gives this phenotype (1):
- Il1rl2 (interleukin 1 receptor-like 2): PMID:32048631
